Organism: Homo sapiens
Source: Harmonizome dataset Rummagene Transcription Factor Associations 2026
Set type: transcription factor
Association: gene-transcription factor associations from automated text-mining of biomedical literature
Measurement: association by text-mining

Genes (39):
ABITRAM, AKNA, ALAD, C9orf152, CDC26, COL27A1, CTNNAL1, DNAJC25, ECPAS, ELP1, FKBP15, GNG10, HDHD3, HSDL2, INIP, KIAA1958, KLF4, LPAR1, MUSK, OR2K2, PALM2AKAP2, POLE3, PRPF4, PTBP3, PTGR1,
PTPN3, RAD23B, RGS3, SLC31A1, SLC31A2, SNX30, SUSD1, SVEP1, TMEM245, TXN, UGCG, ZFP37, ZNF618, ZNF883

Set: PMC11216188-peerj-12-17616-s013.pdf-172-ZNF462_ZNF462
Study: PMC11216188
